GO term: ADP catabolic process
Species: Sus scrofa
Database: Gene Ontology annotations
Description: The chemical reactions and pathways resulting in the breakdown of ADP, adenosine 5'-diphosphate.
Identifier: GO:0046032
Synonyms: ADP breakdown; ADP catabolism; ADP degradation
Parent terms: is a purine ribonucleotide catabolic process; is a purine ribonucleoside diphosphate catabolic process; is a ADP metabolic process
Child terms with annotated genes: glycolytic process (28)
Aspect: biological process
Evidence codes: IEA electronic annotation

Genes annotated directly (2):
- ENTPD1 (ectonucleoside triphosphate diphosphohydrolase 1): involved in, IEA
- NT5E (5'-nucleotidase ecto): involved in, IEA

Further genes annotated to more specific terms (28):
ADPGK, ALDOA, ALDOB, ALDOC, BPGM, ENO1, ENO2, ENO3, ENO4, GAPDH, GAPDHS, GPI, HK1, HK2, HK3, HKDC1, PFKFB2, PFKL, PFKM, PFKP, PGAM1, PGAM2, PGK1, PGK2, PKLR,
PKM, TPI1, UCP2
